Organism: Caenorhabditis elegans
Source: WormEnrichr library GO Biological Process GeneRIF Predicted zscore
Set type: genes predicted for the term from their co-expression with genes already linked to it

Genes (200):
acy-1, aex-3, agr-1, apl-1, aptf-1, arl-3, ast-1, atgp-1, avr-14, bam-2, bbs-8, bug-1, C06E7.2, C09D4.1, C11E4.6, C13F10.1, C26D10.6, C29H12.6, C33A12.4, C34B2.11, C35E7.4, C46H11.10, C50B8.4, C56G2.4, calf-1,
cav-2, ccb-1, ceh-31, che-12, cka-2, clc-3, clc-6, clip-1, cnb-1, cpna-5, cutl-15, cutl-26, daf-19, DH11.5, dlk-1, dma-1, dyc-1, dyf-6, eat-16, egl-19, egl-30, eri-12, exc-5, exc-7, F07H5.4,
F10E7.9, F11D5.1, F11E6.8, F14B8.5, F14B8.6, F21C10.3, F23H11.7, F26E4.3, F28E10.1, F31E3.2, F32D8.7, F33G12.6, F35B12.10, F42C5.9, F43G6.8, F53A10.2, F54E4.3, F56C9.8, feh-1, flp-27, flp-34, fos-1, frm-3, gar-3, gid-2,
gpa-17, H01G02.3, hlh-30, hot-5, ikb-1, ilys-4, inpp-1, ins-1, inx-1, jkk-1, jnk-1, jph-1, K02A6.3, K05F1.6, K09F5.6, kin-29, klc-2, lev-1, lgc-39, lgc-55, lim-9, lntl-1, lron-3, M117.1, mab-9,
madd-4, magu-2, math-41, mdl-1, mig-39, nep-21, nhr-1, nhr-100, nhr-117, nhr-136, nhr-183, nhr-3, nhr-31, nhr-40, nhr-50, nhx-5, nlf-1, nrx-1, ntc-1, oig-8, osm-6, pef-1, pitp-1, plc-1, pqn-18,
pqn-89, prmn-1, ptb-1, ptp-1, ptr-5, R05G6.10, R07A4.2, ras-1, rcan-1, rfip-1, rga-5, rgs-6, rhgf-1, ric-19, ric-3, rrc-1, rsbp-1, rtkn-1, sad-1, sem-4, shk-1, snf-11, sng-1, snt-4, soc-2,
sol-1, spv-1, ssu-2, stn-2, sto-2, syd-1, syx-2, T13H5.1, T14B1.1, T19C3.4, T28D6.4, tag-180, tag-343, tbc-7, tmem-24, tpan-1, tsp-7, twf-2, twk-13, twk-43, uig-1, unc-103, unc-115, unc-13, unc-14,
unc-18, unc-3, unc-36, unc-41, unc-43, unc-47, unc-83, unc-86, unc-9, unc-96, vab-3, W03G11.4, Y110A2AL.4, Y34B4A.4, Y67A10A.7, Y73F8A.5, Y97E10AR.1, Y9C2UA.1, ZC443.3, ZC487.1, zchc-1A, zig-8, ZK265.7, ZK287.1, znf-474

Set: cholesterol transport (GO:0030301)
